Nr4a1 (nuclear receptor subfamily 4, group A, member 1) (part 3 of 4)
Mus musculus, TFLink, small- and large-scale evidence

Targets, continued:
Bccip, Msr1, Cnn3, Aph1a, Ddx41, Sdc2, Rpl35a, Mt4, Cnpy4, Btbd6, Tsen15, Henmt1, Selenos, Pappa2, Sec14l4, Tspan5, Olig1, Kcng2, Cox16, Abca3, Sgce, Klc1, Ccl9, Ttll8, Ranbp10,
Mpc1, Kctd5, Zbtb9, Tacr3, Dpysl5, Rlim, Bmpr1a, Tfpt, Ypel5, Fbxl13, R3hdm2, H6pd, Tnfsf14, Fzd6, Cwc22, Tdrd6, Lrrc24, Lratd1, H2az1, Atp6v1d, Arhgef16, Rpl27a, Trib2, Tpcn1, Gypa,
Chchd2, Zyx, Sinhcaf, Tnrc6a, Clvs2, Saal1, Gm29427, 1700012A03Rik, Sacs, Tsc22d4, Cx3cl1, Mmachc, Ildr2, Tns3, Fam111a, H2ac11, P2rx1, Gtf2h4, Ddx39a, Cdc25a, Lman2, Mrps18a, Tmc5, Pcnx1, Cyp24a1,
Ccdc137, Gramd2a, Rhbdf2, 1700003F12Rik, Rgs2, Wars2, Arpc5l, Thumpd2, Fgf13, Nppc, Clcnka, Ddx20, Lbx2, Fer1l4, Eml2, Hcar2, Otop1, Slc39a7, Rdh11, Fkbp4, F2, Pygl, Sppl3, Shroom4, Mta2,
Stk11ip, Tnfaip3, Ngdn, Spg7, Pafah2, Creb1, Amz1, Dync2i1, Was, Ppp3cc, 1700010B08Rik, Fer, Pdcd1, Plekhg1, Invs, Gria1, Mettl1, Ccdc126, Plscr1, Letm2, Dnajb14, Fgd4, Ubtd1, Rwdd1, Acaca,
Pex7, Ugt1a1, Hoxa6, Bcar1, Oxr1, BC024139, Creld1, Snap23, Mob4, Supt3, Abcb1a, Tnnt2, Ccdc125, Fcrlb, Rnft2, Ube2t, Ace, Slco1a7, Mad2l1bp, Zfp512b, Ubr7, Map2k1, Ddx11, Tcerg1, Wdr46,
Fxyd2, Slc22a23, Pik3ip1, Rabggta, Hs2st1, Chid1, Zfpm2, Hspa8, Efr3a, Catsper2, Dalrd3, Btbd19, Eif4e, Gpr151, Gpr107, Ifitm6, Lonrf1, Upf1, Ap5m1, Nfatc3, Rbm3, Dennd2d, Foxn2, Or13a26, Lhfpl6,
Slc35f2, Slc6a19, Lilra6, Ttll3, Mmp19, Ddx51, Prdx6, Dnai2, Krt78, Tram1, Adamts18, Hmgcs1, Jph1, Tube1, Tlcd1, Pemt, Lgalslb, Tmem120b, Tmem132d, Slc17a7, Grin2b, Hist1h2ap, Dusp14, Rock2, Scarf2,
Fam117a, Lcn4, Fyn, Ccnb1, Bcl10, Rab31, Nhlrc3, Hapln4, Muc21, Rpl37, Ercc5, Add3, Ppp4c, Osbpl2, Pafah1b3, Mutyh, Angel1, Syne4, 1700129C05Rik, Marchf7, Pdzd2, Nudcd2, Wnt11, Aass, Flad1,
Ypel4, Slc2a5, Foxo1, Shfl, Extl2, Cyp2j7, Ablim2, Uqcrq, Rsph6a, Kpna1, Thap7, Pax3, Slc29a1, Mpi, Gm5468, Napepld, Vps37a, Babam1, Stx3, Krtap16-1, Tmem278, Mafb, Comp, Cda, Grhpr,
Pkp1, Eddm13, Glul, Osbpl7, Arid5a, Adam15, Kxd1, Cyp21a1, Zfp346, Fbxl17, Tmbim4, Paip2b, Kif2c, Klhl12, Arnt, Pla2g12b, Ptk6, Tac2, Cd14, Acer1, Ptpn22, Cryz, Pla2g5, Kif19a, Atp5mk,
Efemp2, Kcnj6, Itprip, Plec, Cfap20, Ctss, Men1, Sfxn5, Ap3b2, Ighv1-69, Slco4a1, Atp1a2, Glt6d1, Chrna3, Bmerb1, Bbs9, Zmat1, Rpl32, Tpx2, Hars2, Fgd3, Gapdhs, Fbxw2, Med13l, Grid2ip,
N4bp2, Prss21, Ksr1, Mtnd5, Fcna, Crocc, Hoxc10, Gpr20, Pm20d1, Ing4, Pcsk6, Tmem235, Eif2s3x, Rab3d, Zfp354c, Nop56, Gadd45a, Them7, Rtl4, Aasdhppt, Ppp1cb, Ankrd12, Rwdd2a, Rif1, Ryr3,
Rflna, Mbd6, Fto, Hsd17b14, Dmgdh, Erg, Scgb3a1, Skap1, Pik3c2b, Caskin1, Smim45, Rcn2, Mxra7, Atp8b5, Ptpn21, Bysl, Rbbp8nl, Macf1, Kifbp, Myl12a, Gm14137, Dipk2b, Zfp932, Tor1aip2, Uqcc3,
Nfia, Hdac6, Rnf213, Cdk18, Maged2, Slc2a10, Cd164, Commd6, Rho, Sipa1l3, Bglap3, 4930535I16Rik, Kifc2, Zdhhc23, Clu, Thumpd1, Asap3, Sh2b1, Madcam1, Hdac9, Akt1, Aida, Wnk4, Klra2, Zfp236,
Cpxm1, Gm20422, Fam170b, Atpsckmt, Supt20, 1700102P08Rik, Pcbp2, Pgap2, Ccl12, Cdk10, Tinagl1, Bclaf3, Prim1, Slc25a31, Fam167b, Midn, Nop10, Lypd5, Msantd2, Hsph1, Col6a1, Gbp5, Tyms, Msra, Timm10b,
Adamdec1, Tpm3, Fezf1, Ptk7, Mrpl20, Uhmk1, Oxtr, Necab1, Eif1ad, Eif4g1, Ky, Rhob, Elp2, Phyh, Ccny, Pla2g4a, Arhgef10l, Gsdme, Ryr1, Snx11, Socs1, Mcur1, Gpbp1, Fos, Atp6v0d1,
Ankrd28, Cxcl2, Rnf220, Afdn, Zfp235, Crb2, Mfsd2a, Trappc12, Rims3, Hdhd3, Eif1, Opalin, Eif3f, Skp1, Pkd1l2, Zfp616, Arhgap8, Sdccag8, Ralgps2, Dusp19, Apol6, Commd2, Ier3, Rab24, A730061H03Rik,
Sugp1, Tasor2, Hipk3, Aup1, Sorbs3, Siah1a, Cdc20, Nfil3, Asph, Ggn, Cngb1, Thra, Spns3, Zc3h3, Dlgap1, Zfp747l1, Spmip11, 6820408C15Rik, Phf19, Fgl2, Ptp4a1, Ldhal6b, Mrm1, Cdc34, Trmt1l,
Phlda3, Timm8b, Ptges3, Faah, Omg, Chrnd, Aox4, Pcm1, Ssx2ip, Shroom2, Psma7, Dlg1, Prkrip1, Wdr59, Sugt1, Lrba, Med11, Shc3, Coa5, Samd1, Scarb1, Rtkn2, Kremen1, Mrpl32, Pals2,
Gng8, Kdm5a, Usp1, Cisd1, Jdp2, Dpysl4, Limk1, Galnt18, Gm6812, Ppp1r3g, Rai2, Krt42, Amt, Krtap5-3, Cd164l2, Unc50, Dimt1, Mrgpra6, Ankrd16, Rmp64, Prr5l, Mapre1, Rpp30, Vps13b, Zfyve28,
Cfap126, Epop, Cdkn3, Guca2a, Ankrd13c, Cspg5, Ffar3, Eif2s3y, Lrsam1, Usp33, Calca, Zfp87, Dyrk3, Cln8, Anapc10, Traj38, Msx1, Ptpn5, Rabl6, Nipal1, Ticrr, Fkbp7, Adi1, Lrrc46, Kcnt2,
Vil1, Tmsb15a, Brip1, Tuba4a, Reep1, Rrp12, Mcub, Slc25a3, Adam32, Fcnb, Dvl3, Nutm2, Aebp1, Tmem168, Plekhh1, Klhl24, S1pr3, Llgl1, Dbndd2, Ficd, Cnnm3, Tcp10c, Asah1, Sox7, Mesd,
Grpel2, Rnaseh2c, Sra1, Mthfd1l, Actr3, Slk, Srsf5, Tpm4, Tmco1, Zfyve16, Barx2, Ppfia1, Pdp1, Ogdh, Tmem140, Npc2, Serpina1e, Sprn, Tpmt, Asb6, Cd244a, Pnp, 1700001J03Rik, Mogat1, Maneal,
Cacna1e, Pikfyve, Psma4, Apaf1, Ociad2, A930033H14Rik, Puf60, Itgb3, Msl1, Pik3r1, Epn2, Krtap29-1, Lamc2, Ptger1, Tle3, Ppm1k, Pou5f1, Entrep3, B3gnt7, Gm21983, Prss59, Smox, Gm8439, Nkx3-1, Ntng1,
Hnf1b, Braf, Uba2, Mims1, Tma16, Ptms, Rsrc2, Zkscan1, Grik4, Nkx2-2, Utp18, Krit1, Rassf2, Oas1b, Cisd2, Nsa2, Gm10308, Hnrnpl, Stk25, Unc45b, Cxxc4, Foxq1, Gtf2f2, Manba, Pgd,
Rbm20, Gpr135, Pdcd2, H2ac23, Grin3b, Thumpd3, Prxl2a, Tspoap1, Atm, St8sia2, Fbxo36, Krtap28-13, Pdf, Lamtor1, Rpgrip1l, Appl2, Arl3, Stk16, Fam120a, Chd4, Osbpl1a, Ces1e, Naxd, Ctsc, Cnot12,
Oas1c, Dnah7a, Fam174a, Itga4, Lca5l, Gtf2h3, Insrr, Dtwd1, Ccdc34, Tmem50b, Sat2, Myoz1, Plk4, Armcx4, Myo19, Lhx4, Kcnk1, Pds5b, Krtap10-25, Tmtc4, Sp5, Cpxm2, Nkd1, Mrps11, Plcl2,
Gm21738, Kctd13, 4930544G11Rik, Mical3, Atp6v0a4, Snrnp35, Veph1, Itga3, Gm10715, Lhx6, Polg2, Mphosph10, Cetn1, Tubd1, Herc4, D430041D05Rik, Arpc2, Gtpbp2, Plaur, Eya1, Islr, Fgd5, Apba2, Eea1, Dpyd,
Slc32a1, Sf3b4, Gxylt2, Zc2hc1a, Fgf4, Trmt112, Optc, Irak2, 3110001I22Rik, Slc31a1, Ldb3, Pkmyt1, Ralbp1, Col9a3, Ccr10, Runx2, Mdn1, Zfp963, Dqx1, Kctd17, Mme, Zbtb5, Nat9, Ddit4l, Slc12a7,
Pex10, Ciao2a, Zfp7, Wdfy1, Tmem108, Ippk, Zbbx, Zfp882, Fchsd2, Snap29, Pdap1, Ctns, Gm20671, Tmem202, Tfeb, Elac2, Mical1, Cdrt4, Rb1cc1, Nop2, Kmt2a, Kpnb1, Slc6a20b, Trmt9b, D630036H23Rik,
Wwc1, Trim29, Mapk1ip1l, Atp8b1, Tax1bp3, Wdr54, Lypla1, Rpl36a-ps1, Zfp27, Hadha, Tamm41, Gm43720, Hsf4, Gnpat, Atp6v1c1, Snx2, Inhca, Tceanc2, Gskip, Krtap31-3, Alyref2, Mon2, Gpat4, Rfx4, Wdr33,
Mtf2, Utp23, Setx, Chd6, Sox5, Rasgrp3, Entpd8, Limch1, Gm12888, Zfp958, Ehd4, Tepsin, Tert, Stx4a, Lamb3, Atp5me, 9630041A04Rik, Dram1, Sod3, Il4, Eml6, Etfb, Cdiptos, Blcap, Coxfa4l3,
Selenof, Kmt2d, Pcbp3, Enc1, Casd1, Usp35, B2m, Smok2b, Tbc1d10b, Fn1, Entpd6, Snx33, Prdx1, Fndc1, Nipbl, Bst1, Mtln, Rpl14, Lefty2, Agfg2, Ccdc18, Hnf4a, Homer1, Phyhipl, Pard6a,
Dscc1, Ypel1, Myl6b, Habp4, Gm28374, Rnf2, Fam50a, Ndufaf4, Lgals3, Pum2, Btg2, Nedd1, Htr4, Brdt, Bop1, Ocln, Pfn3, Bcat1, Fam43a, Dkc1, Clcn2, Tyro3, Suv39h2, Aco2, Cdyl,
Phox2a, Cd3d, Immp1l, Trappc10, Thoc3, Pot1a, Acyp1, Usp45, 4930524J08Rik, 4931422A03Rik, Qtrt2, Parg, Nicol1, Epb41l1, Ctnnd2, Rorc, Nop14, Tubb6, Rgl3, Septin6, Rbpms2, Cct8, Dsn1, Ndor1, Hey2,
Slc39a10, Mmp2, Zkscan14, Nanos2, Elk1, Gm20683, Flnb, Trpm3, Wwc2, Thg1l, Snx24, Twnk, Tssk6, Amotl1, H2ac8, Dnajc5, Klk1b24, Eif2b5, Paxx, Rictor, Slc30a3, Aldoc, Pcdha4b, Ifi209, Zhx1,
Fry, Dysf, Camkk1, Slc35a2, Ccs, Slc13a1, Junb, Evi5l, Baz1b, Tubb1, Rasl11a, Gin1, Nrip2, Prss53, Nagk, Rrp7a, Focad, Gm5447, Ankrd10, Nek4, Shh, Ube2q1, Igfbp2, Hypk, Rab11fip1,
Ccdc74a, Prss46, Ecpas, Glipr1l2, Atp5mc3, Shc1, Duoxa2, Tmx3, Ect2, Xxylt1, Copa, Nemp2, Opn3, Il12a, Rps6ka2, Cyp4f16, Cox20, Ankrd33b, Klf11, Rps23, Kif22, Atp6v1a, Mkrn2, Adat2, Polr3d,
Chchd2l2, Dpp9, Gabrd, Dpt, Fads1, Hcar1, Hnrnpk, Nol8, Reep5, Prkar2a, Ust, Rnasek, Hpcal1, Lgi4, Trim28, Apip, Akap5, Natd1, Flt4, Cdk4, Hspa2, Tsn, Hsd3b6, Slc18a3, Drp2,
Sgf29, Nasp, Traf5, Mrps31, Pcp4, Rab11a, Srp54a, Cope, Ano8, Trim37, Slc30a9, Med9, Lyrm7, Sp140l1, Dstyk, Tada2a, Slc38a11, Oxa1l, Glt1d1, Tbc1d14, Urm1, Itgb4, Zbtb7a, Zfp229, Gpc5,
Prkd1, Dchs1, Abtb1, Arpc5, Kcng1, Zmym1, Dock3, Fam169b, Apba1, Rxfp2, Ell, Gpr165, Fam171a1, Ano1, Mapt, Slc60a2a, Hgs, Prrt4, P2rx7, Prdm6, Anapc15, Dpy30, Dock7, Gm20518, Rdh12,
Trmt10c, Rhox13, Atp1b3, Bfsp2, Tap1, Ppp1r13l, Usp40, Slc75a1, Fndc4, Il15ra, Acadl, Rbfa, Stap1, Krtdap, Col23a1, Mknk1, Fkbp10, Xbp1, Creb5, Tcl1, Cep162, Pfdn2, Fancm, Trabd, C3ar1,
Prss16, Abca16, Nfe2l1, Syce3, Dhdh, Recql, Usp53, Slc5a8, Wif1, Ss18l2, Npat, Pcgf6, Atg12, Mis18bp1, Tbc1d9, Xdh, Cep95, Mtmr6, Hnrnpa3, Cep19, Ints8, Dhrs1, Nol4, Btrc, Tspear,
Nphp1, Kcnj5, C1qtnf1, Ybx1, Ulk1, Ddx50, Mrps5, Snrnp27, Slc37a3, Ppm1m, Tspyl4, Ifitm7, Lrrc61, Ttc28, Pdia4, Mras, Tmem109, Gstp3, Arpc1b, 5730522E02Rik, Tmem91, Clcn3, Myl4, Hcfc1r1, Rec114,
Mgst1, Qpctl, Cldn1, Cidec, Spr, Akap9, Arfgef3, Tnrc18, Jpt1, Mocs2, Zfp280d, Prx, Leng9, Fem1b, Dbi, Ndst2, Pdcd2l, Tomm34, Sh3bp2, Ube3d, Tnfrsf25, Ngb, Ttll13, Erich1, Fimp1,
Wdr55, Cfap97, Cptp, 2610008E11Rik, Prxl2c, Acta1, Cyp2b10, Vamp4, Csf1r, Ift57, Pkdcc, Miox, Trim68, Commd1, Gm16253, Atp13a3, Cst12, Rpl39, Wnt16, Yme1l1, U2af1, Camta1, Acly, Ppp1r8, Chst3,
Mterf3, Ppard, Paox, Prmt1, Oxsm, Calu, Snrpn, Fbxl8, Fam8a1, Col8a1, Ubap2, Ubr4, Dennd6b, Nfkb1, Scai, Bcl2a1a, Cyth1, Eepd1, Ube2l6, Ptgs2, Ppp1ca, Gpsm2, Polr1g, Zbtb48, Fam168b,
Dpp7, Kctd3, Sacm1l, Cdc37, Adam12, Scfd1, Brd2, Smg8, Ssr2, Cpeb3, Efcab7, Zfp260, Rab8b, Cntnap1, Csmd1, Kdg4, Chdh, Ntf5, Gnaz, Zfp273, Zfp933, H2-T25, Faim, Krt2, Tubb2a,
Il1a, Prokr1, Prrc2a, Lonrf2, Cntn4, Cox6a1, AY074887, Srsf6, Ift122, Cnga3, Chd5, Ucp1, Arl16, Rplp1, Cenpp, Mgat2, Caml, Tmem63c, Zfp735, Egflam, Smdt1, Arl11, Chordc1, Mcm7, Pom121l2,
Prmt6, Pglyrp4, Ftmt, Sema5a, Susd4, Cplx1, Acer3, Mars2, Gls2, Apoe, Cox8c, Cd99l2, Copz1, Tmprss12, Gsx1, Gpbp1l1, Sostdc1, Pgrmc2, Rapsn, Dhtkd1, Adrb3, Ubl3, Eri3, Duxf4, Srd5a1,
Arl6ip6, Arpin, Hycc2, Atat1, Elp6, Spocd1, Adgra3, Iqsec3, Gm6034, Fbxl3, Crtc2, Dgcr8, Zfp516, Gsap, Gucy1a1, Fcgbp, Leng8, Rnf24, Zfyve21, Pla2g3, Ccdc159, Fhl4, Dazap2, Eef1akmt2, Krt33a,
Gli1, Rnf168, Mroh5, Anxa6, Evc, Cela3b, Guca2b, Pkn1, St8sia3, Mier3, Fbxl9, Pla2g2e, Tuba1c, Pgghg, Gnptab, Sae1, Rraga, Or2t45, Por, Map6, Exo1, Fmn1, Gm826, Tmem87b, Isg20l2,
Kcnk9, Zfc3h1, Trim15, Smim11, Reln, Slc22a16, Zfp622, Dnajc15, Vwa5b2, Ing5, Specc1l, Slc25a43, Tmt1a3, Gemin6, Tufm, Fxyd4, Sdr42e1, Mob1b, Zgpat, G430095P16Rik, Or13d1, Ccnk, Acox1, Fam227b, Gm4787,
Igf2bp3, Pdss2, Mmp24, Trappc4, Champ1, Spem2, Phf21b, Srebf2, Fignl2, Echdc1, Alg5, Klhl15, Carnmt1, Rcc1, Lgals8, Emd, Cmtm2a, Sh2d3c, Acsbg3, Matk, Mien1, Cyp2ab1, Usp14, Diaph2, Synm,
Tnfsf12, Adam9, Fam91a1, Ttc22, Oma1, Fzd9, Mbtps1, Clec3b, Or10aa1, Usp6nl, Spmip7, Il21r, Adap1, D630044L22Rik, Tyk2, Mfsd1, Arhgef28, 1700001O22Rik, C1ql1, Trim60, C730034F03Rik, Pld5, Bckdhb, Snu13, Ca15,
Zfp414, Fancg, Cyc1, Sharpin, Slc35h1, Ift38, Lgalsl, Shpk, Chmp5, Frmd4b, Ppp2r2b, Kctd12, Pomgnt1, Parp12, Polr3a, Rps12, Ssu72, Naip6, St6gal2, Tcam1, Greb1, Psme4, Fam222a, Gdap1l1, Or9s15,
Gem, Dhx35, Npas1, Nmrk2, Rps27, Ufc1, Wfdc21, Ice2, Zfp787, Smim40, Stox2, Rab11fip4, Matn2, Ecm1, C3, Clec4f, Slc2a3, Fgf14, Mtfmt, Luzp2, Cfap206, Hus1, Zc2hc1b, Tbx6, Snai2,
Cd101, Gm11175, Sp4, Gbe1, Pcyt1a, Serpinb6b, Milr1, Slc1a5, N4bp2l2, Zfp329, Sipa1l2, Itgam, Ldlr, Sugp2, Tafa5, Fa2h, Rab42, Zfp809, Usp34, Il16, Pax2, Tcf7, Ccnl2, Pnkp, Zdhhc21,
Ube2n, Ankrd44, Lsm5, Prickle3, Coro1c, Gxylt1, Ccin, Rexo4, Blvrb, Scg5, Slc25a44, Ube2d3, Ctps1, Ube2q2, Ttc14, Nav2, 4930519P11Rik, Dnm1, Wsb2, Asb1, Zdhhc19, Acbd3, Epb41, Pfkfb4, Agpat1,
H2-D1, Thap11, Fabp5, Pmpca, Pyroxd1, Grem1, Grin1, Ackr2, Gm10644, U2af1l4, Ttf2, Muc4, Ccdc169, Ddx19a, Kbtbd3, Cdc50a, Cuta, E2f5, B9d1, Fbxw4, Stx18, Minar1, Bad, Elf2, Mapk9,
Rtf2, Mrpl43, Atp10d, Rbbp5, Zfp618, Gm16503, Psmd8, Gm11146, Bloc1s1, St3gal4, Atg7, Atl3, Ets1, Adamtsl4, Lpin3, Pitpnm1, Efs, Ly9, B930094E09Rik, Khnyn, Sebox, Hmgcs2, 9430097D07Rik, Rev1, Styxl2,
Zc3h12c, Polg, Cd86, Mad2l2, Tacr2, Ppp4r3a, Lrrc75b, Flot1, Pom121l12, E2f8, Maged1, Yju2, Igfbp6, Cldn3, Pfas, Nek8, Fth1, Atp1a4, Hmg20b, St14, Bcl2a1b, Ndufa7, Lyrm4, Slc7a14, Ogdhl,
Morc3, Ankrd50, Efl1, Senp7, B3galnt1, Zfp101, Skic2, Dstn, Gns, Ets2, Tafa3, Dnajc7, Zfhx2, Alcam, Prmt2, Aadacl2fm2, S100a13, Akap6, Cd8a, Zfyve26, Tmem223, Rfng, Slc30a2, Klhl23, Ttk,
Dsel, Iqank1, Ghdc, Tdp1, Map3k15, Slc39a11, Bsg, Gm26897, Rcn3, Ddx1, Cdc42ep5, Kcne1, G2e3, Dnase1l3, Atg16l2, Snhg16, Abcb1b, Mreg, Arid3c, Zfp408, Lyrm9, Mrpl45, Vwf, Rbm6, Uqcc2,
Adh6a, Arfip2, Trib3, Nom1, Taf6, Pitpnc1, Timm10, Sh2d4b, Gab3, Vav3, Nmt2, Kat2a, Nktr, Zbed6, Ninj1, Tlr1, Mrpl11, Smim10l2a, 9130008F23Rik, Adat1, Pip5k1a, Nbn, Sphkap, Gcnt1, Rsbn1,
Miga2, Rps3a1, Syngr3, Sertad3, Zc4h2, Scn3b, Vps25, Ptx4, Tmem178, Pitpna, Metap1, Pcbd2, Proca1, Mmp17, Hsd17b2, Usp29, Dusp6, Brd1, Slco5a1, Taf7, Sepsecs, Hoxc6, Zfp180, Daam1, Ccr4,
Rtca, Gfi1b, Cstdc2, Cdk11b, Dcakd, Sult6b1, Npy2r, Rps17, Glod4, Myrfl, Gucy1b1, Dtx3, Rtn4ip1, Ddt, Ywhah, Sirt3, Wdcp, Gkap1, Sec22b, Zzz3, Akr1c13, Cxcr5, Prkaa1, Nherf2, Cmtm5,
Zfp936, Mettl17, Kncn, Trmt44, Jade3, Prom1, Taok1, Itgav, Mpig6b, Gramd1a, Fbxo28, Ogt, Zbed4, Cmah, Hsd17b7, Cxcl3, Cacng2, Gba1, Epn3, Cd3e, Copz2, Zfp696, Spart, Tm4sf19, Mlph,
Ube2e3, Cep85, Jtb, Zfp287, Cox6a2, Bcdin3d, Psmb8, 4930503L19Rik, Elp1, Cimip2b, Gabarapl2, Chsy3, Tmem273, Il2rb, A630001G21Rik, Akr1b10, Pttg1ip, Elavl3, Azi2, Mif, Smpd1, Gsdma2, Rtn2, Syt1, Gng5,
Nalf1, Grb7, Nrm, Tmem184a, Sstr5, Plekha4, Atp6ap1, Cplane1, Snx6, Rhpn1, Faf1, Srfbp1, Lrrc9, Phlpp2, Mark3, Ctsf, Zfp9, Socs7, Dock5, Slco2a1, Zbtb20, E2f2, Fhl1, Lgals7, Gm10719,
Nrsn1, Nxnl1, Xpnpep3, Gata2, Adh5, Ntrk1, Brap, Tcerg1l, Rbm22, Larp1b, Dusp15, Drd1, Slx4ip, Dlst, Rskr, Gm10801, Tcl1b2, Card11, Stk32c, Fam98c, Xkr7, Asic3, Eci1, Zfp365, Spg21,
Morn5, Best1, P4ha1, Denr, Cdkl5, Zfp598, Shisa9, Tyw1, Ebf4, Rsad1, Mrap2, Snx13, Srsf2, Hba-x, Ak7, Tusc1, Ptpn14, Alk, 9930022D16Rik, Cdv3, Tex29, Arhgef37, Zeb2, Alox5, Plekhg2,
Ruvbl1, Rhof, Jmy, Ern1, Dlx1, Fbxo7, Dusp1, Map7, Sesn2, Tcn2, Lin52, Arl8a, Sumf2, Ipo4, Gramd1b, Ccpg1, Tnxb, Adck5, Slc44a3, Dipk1c, Hdhd5, Hectd4, Col17a1, Kif2b, Fbxo43,
Ksr2, Zfp667, Nudt16, Dpf1, Glb1, Cd300c, Atp9a, Rexo5, Npepps, Mylip, Opa3, Ahcyl1, Ccdc102a, Epha4, Tnpo3, Ctxn3, Fhl2, Ubr1, Hhat, Rad51d, Rnf130, Fdft1, Smarcc1, A930003A15Rik, Uncx,
Ssh2, Gpr137, Zfp251, Wscd2, Pklr, Idh3a, Ddx39b, Gm3667, Crip3, Gria2, Cep41, Adgrg5, Jchain, Glud1, Phka1, Timm9, Dolk, Rab5c, Trim11, Mavs, Cul4a, Cdt1, Il3ra, Pex1, P2rx5,
Retreg2, Sec16a, Folr2, Nexn, Gm11060, Nt5e, Selenom, Ldb1, Sh3bp4, Casr, Wipf3, Ntpcr, Aadacl4fm5, Slc12a2, Romo1, Crmp1, Yars1, Sncb, Tor1b, Tnrc6c, Foxa1, Srgap1, Cnrip1, Tmigd3, Nmral1,
Srl, App, Smarcal1, Btnl6, Six1, Hacl2, Slc52a2, Med12, Ankrd6, Naa40, Chrna6, Stil, Qrsl1, Plpp6, Adamts7, Scrn3, Tbc1d7, H2ac4, Mrps7, Zfp961, Ccnq, Mob3a, Enho, Ccdc28b, Il18bp,
Lrrc1, Stfa3, Nr2f1, Dmkn, Zfp523, Mrpl46, Pkd1l3, Kif3c, Marcksl1, Nus1, Tulp2, Kcna7, Cog3, Hnrnpc, Cox4i2, Gm42674, Acp6, Tmed3, Dxo, Lrrc43, Pi4k2a, Rbm34, Tymp, Bend4, P4ha3,
Stc2, Mcu, Tdp2, Eno2, Lingo1, Ccdc186, Mthfs, Arid3b, Kdm1b, Pheta2, Gpx3, Mettl15, Foxo4, Cby3, Pwp1, Arrdc4, Lfng, Psmd11, Rsl1d1, 4930596D02Rik, Cox5b, Mettl8, Zfp382, Klf9, Cyhr1,
Srpk2, Gyg1, Orm3, Robo2, Fras1, Cybc1, Jpt2, Nkx1-1, Bax, Vps9d1, Cd81, Trim32, Sf3a3, Lin7c, Rpl26, Mosmo, Stra6, Wls, Col11a2, Rhoa, Nipal3, Supt6, Cpne2, Hspa4, Irak1bp1,
Opa1, Ggt5, Haus7, Sh3gl2, Faiml, Ehmt1, Phf20, Rnf167, Nrbf2, Smtnl2, Ccr1, Adam2, Vstm4, Satb1, Ercc2, Ston1, Fbxo16, Tprkb, Dhx8, Raver1, Acot2, Sumf1, Arhgap17, Igfbp4, H2bc7,
Arvcf, Gal3st4, Rhebl1, 6030469F06Rik, Dcaf12, Scara5, Cdip1, Ppm1e, Coq8b, Mrpl21, Trim30b, Pcdha8, Qki, Prrg3, R3hdm1, Dnai1, Kif14, Pik3cd, Oas1f, Ptpn9, Tmcc2, Ptbp3, Pycard, Slc25a24, Dhx40,
Slc66a3, Git2, Pacsin3, Ednrb, Mkrn1, Syne2, Rpl9-ps6, Cd59b, Bivm, Gm10803, Ints11, Wdr38, Zfand4, Slc66a1, Gm9776, Hacd3, Ar, Mmp9, Zfp526, Taldo1, Yjefn3, Gzf1, Fgf15, 2310061I04Rik, Cox7a2,
Xpo5, Ube2s, Rars2, Rusf1, Smad9, Gorasp2, Bnip1, Pik3cb, Kcnd3, Ahnak, Shf, Alpk1, Akap1, Rasal3, Pnma3, Fau, Ramp3, Megf11, Bmp4, Btbd18, Pax5, Ifngr1, Tgfbr2, C1ql4, Stard5,
Atp2a2, Lrrc27, Bicdl1, Ppig, Lrig3, Zfp768, Ptges3l, Sgip1, Adss1, Adora2a, Kmt2b, Cdr2, Rhbdd1, Pfpl, Or8u10, Rnd2, Foxk1, Kdm7a, Pex19, Tmem131, Slc5a3, Ddit3, Ogg1, Lrrc66, Tcf7l2,
Mmp21, Rybp, Vps13d, Vps45, Foxn3, Tmem143, Naa30, Oser1, Dhps, Crhr1, Nbas, Efemp1, Pgam5, Ankdd1a, Naa16, Rasa1, Pnrc1, Erbb2, Slc25a25, Cct6b, Twf1, Dab2, Thap4, Eddm3b, Inpp5j,
Bmp2k, Eri1, Lrfn3, Nacc2, Ccl7, Zfp518a, Seh1l, Ttc7, Rnf170, Zswim9, Nog, Lhx3, Tent2, Grk4, Chrng, Bmi1, Diablo, Peak1, Trpm5, Fam131b, Mid1ip1, B4galt7, Mtmr2, Stpg1, Irgm2,
Ier2, Opcml, Dsc3, Lgr4, Lrrc63, Tmem230, Slc39a3, Hacd2, Pfdn4, Vps4a, Alx3, Acad12, Krtap31-2, Cndp2, Ulbp1, 4933414I15Rik, Actr3b, Ccdc50, Pabir1, Magohb, Plk5, Trappc6a, Nudt4, Herpud1, Gm49342,
Shmt1, Mrps30, Flywch1, Tmem151a, Adam34, Sema4a, Efcab5, Pcdh12, Map3k8, Tti1, Ctdsp2, Mrps10, Tmem132c, Yipf3, Zbtb24, Tln1, Abcf2, Polrmt, Rab11fip2, Eif5a2, Ppp3r1, Ofd1, Zfp697, Rimklb, Git1,
Brix1, Atg101, Hjurp, Selenoo, Etv5, Lctl, Qdpr, Adora3, Prpf38b, Med19, Thsd7b, Fermt3, Hspg2, D330020A13Rik, Tdrd3, Ccdc62, Exo5, Mfsd2b, Acp2, Isca2, Cdr2l, Purb, Gtf2h5, Becn1, Wdr64,
Polr2j, Aunip, Rbm17, Aox3, Rab33b, Foxi1, Mettl6, Mcf2l, Fgf21, Abo, Ntn3, Tfrc, Derl2, Lrp2, Smc6, Ada, Sigmar1, Krtap22-2, Stom, Slc35e1, Pxmp2, Cfdp1, Ctsd, Ano10, Bola2,
Katnal1, Trim39, Il17ra, Txnl4a, Prkacb, Gorasp1, Sestd1, Nlrc3, Zbtb43, Cys1, Slc2a13, Gpld1, Ppp6r3, Phrf1, Steap2, Zscan12, Asb11, Mrps18c, Orc2, Pik3c3, Zfp322a, Clba1, Lca5, Cpe, Gpd2,
Dph5, Ginm1, Slc2a9, R3hcc1, Or6c38, Apod, Hmgcr, Parp2, Rnf25, Abcf1, Pde4d, Ktn1, Prr23a2, Tspan9, Rit1, Usp32, Upf3a, Fn3k, Ttc4, Eif2ak3, Sparc, Sdha, Gapt, Cbfb, Klk12,
Iqub, Ccdc82, Chrm4, Pet100, Six3, Nol11, Ranbp9, Adam3, Paqr3, Sash1, Map2k7, Ap3b1, Bloc1s2, Frs3, Sowahc, Crybb3, Cdca2, Purg, Polr1h, Kcnj8, Copg2, Zfp938, Tbpl1, Nop16, Prpf4,
Zfp58, Gm10160, Lyrm1, Mslnl, Zeb1, AI854703, Hlcs, Sulf2, Slc43a3, Ina, Gm16181, Fndc3a, Il6st, Snx3, Dnajb4, Prkcb, Il12rb1, Gabarap, Bmpr1b, Usp3, Timm17b, Gatad2a, Gsk3b, Cbfa2t2, B430305J03Rik,
Fubp3, Rai14, Taok3, Elavl4, P2ry13, Unc13b, Kcns3, Slc68a2, Plod2, Rpl22l1, Lrrk2, Tlx2, Srr, Itm2c, Iqcf1, Il18rap, Trnau1ap, Gatd1, Sprr2f, Max, Stx5a, Rpl36a, Ccnd1, Dyrk2, Hrh1,
Lancl1, Dgat1, Mark2, Trim2, Ttpa, 4930503B20Rik, Dnmt1, Slc27a1, Fam78b, Isg15, Mapk8ip2, Rbm4b, Colgalt2, Tmed5, Sgtb, Grap2, Gga2, Snx10, Ppp2r5c, Snw1, Cast, Nbea, Il1b, Zfp128, Fibp,
Cap2, Tapbp, Tmem82, Reck, Itga10, Kcnj3, Tecta, Ei24, Insig2, Hsd17b4, Krtap19-9b, Cckar, Mkln1, Kpna6, Crcp, Atl1, Aadacl4fm4, Arrdc1, Nxpe3, Slit1, Eif4a3l1, Ccdc107, Mtfp1, Lig3, Man1c1,
Dagla, Utp11, Rbbp4, Cdc42ep2, Mstn, Rab15, Ddx43, Myh13, Oasl1, Necap1, Tsg101, Cdk5, Katna1, Aif1l, Aox1, Zfp217, Cxcl16, Trank1, Or5p51, Gm266, Slit2, Dmac2, Stx16, Zfp825, Adcy9,
Pycr2, Or3a1, Gpn1, Rtbdn, Med12l, Dnajc3, Elovl6, Slc25a32, Cacng1, Slc6a16, Trhr2, Adra2b, Zfp143, C5ar2, Susd6, G6pdx, Rmnd5a, Ankrd24, Bpifb4, Crip2, Carm1, Abca5, Cyb5a, Sema3a, Krtap10-34,
Zw10, Hemk1, Gstm3, Psma3, Rnf157, Mea1, Polr2m, Atp8b2, Ralgapa2, Ctnna3, Usp13, Krtap31-1, A930002H24Rik, Tmem116, Gtf2f1, Ruvbl2, Hebp2, Ly6g6c, Fcmr, Cimap1b, Syt14, Clstn3, Or6z5, Mdh1, Tvp23a,
Strn3, Gpsm3, Tpp2, Taf9, Kiaa0895, Ash2l, Gpr27, Vsig10l2, Mterf4, Rcan2, Micu3, Mab21l3, Kifc3, Slc27a4, Tgfbrap1, Smim10l1, Fhip2a, Dnm2, Ecrg4, Tmem51, Stxbp6, Hscb, Clcn1, Mpp3, Rdh13,
Aldh18a1, Neurl1a, Zfx, Grhl2, Tmem64, Smg1, Pex12, Gid8, Tmtc3, Lrrfip2, Fbln1, Cfb, Exosc7, Rasl10b, Agap1, Adcy2, Cacnb4, Syngr1, Coq4, Tunar, Zfp213, Rgs6, Coq9, Cpn1, Mrps28,
Lepr, Stard6, Ajuba, Mtnd1, Malsu1, Hs3st3b1, Myo1g, Cbln1, Heatr3, Kcnq4, Pabpc2, Trrap, Spata1, Rps5, Hcls1, Musk, C1s1, Klhl25, Nifk, Man2c1, A430033K04Rik, Sdk1, Kctd21, Gm49948, Atr,
Osbpl6, Atg5, Zbtb41, Rps24, Plxnd1, Nrk, Efna3, Ttc39c, Asxl2, B3gnt9, Usp10, Cep70, Myorg, Akap17b, Snd1, Prkch, Ttyh2, Gtf2a1, Cmss1, Apobec3, Gnl3l, Scarb2, Pcdh1, Htr1b, Vti1b,
Stk36, Alg12, Susd3, Mettl25, Meaf6, Ercc4, Ubp1, Mxd3, Ano3, P2rx2, Cd28, Mapk15, Rc3h1, Nckap1, Mvd, Zfp36l1, Pkd1, Samd4, Fbxo39, Plg, Phc3, Bcl7a, Acte1, Nhsl2, Hspbp1,
Dtx4, Abi3, Emc7, Dennd10, Cdk6, Lgr6, Tuft1, Lrp3, Helz2, Pigp, Cth, Shroom1, Atp13a1, Tmem174, Micos10, Dglucy, Diaph3, Zc3h8, Ubxn7, Piwil4, Irf8, Osbpl8, Lrfn2, Nr2c1, Fam234b,
Cd248, Smyd3, Tspan31, Rxra, 1700069L16Rik, Atp5pd, Cep120, Gm10190, Htr5b, Sftpb, Mtif3, Arhgap29, Spi1, Sema4g, Tgm2, Lcmt1, Rbm28, Fscn3, Yipf4, Spcs2, Adamts9, Tmem259, Rerg, Triobp, Agtrap,
B3glct, Scaf8, Ccdc15, 2310034G01Rik, Gnai3, Cnksr3, Cerkl, Cbs, Nup107, Mzt2, Tgfb3, Med26, Tsga10ip, Wars1, Sprr4, Rbms2, Gpr142, Trpc2, Rbm45, Lyzl6, Wnt1, Slc27a5, Mmgt2, Sptbn4, 2610028H24Rik,
Tmem198b, Selenon, Mocos, Rab29, Srprb, Strn4, Pcsk4, Scap, Eme1, Frmd5, Ntmt1, Acad10, Cspg4, Kat2b, Relb, Myt1l, Prlh, Msn, Ccnt2, Rab2a, Lrrn1, Nscme3l, Clptm1, Rfx8, Qars1,
Rasgrp4, Aifm2, Vps53, Zdhhc24, Pstk, Fancd2, Cyp2j9, Ptprd, Marchf6, Rab5if, Atp5f1a, Ccna2, Or6c2, Smap1, Rab36, Zmynd19, Dennd3, Ifngr2, Or1ad6, Ccnjl, Abca1, Apex2, Ubash3b, Slc15a1, Slc24a2,
Micall2, Nova2, Tbc1d15, Parvb, Galns, Trim25, Cnfn, Klhdc10, Zbtb39, Nfe2l2, Ano4, Abhd15, Sp2, Erap1, Emx2, Dnajc21, Map3k10, Trap1a, Marveld2, Mlh3, Rpl13a, Tmem267, Foxj3, Vpreb1b, Klhl7,
Unc80, B3gnt3, Tex30, Slc9a4, Echdc3, Trav12-1, Laptm5, Cdcp1, Ppp3cb, Zfp507, Abca17, Ilf3, Col4a1, Trmo, Top2a, Zfp746, Kcnab2, Nsrp1, Col6a2, Itgb2, Zc3h4, Septin1, Maf1, Vstm2b, Tnfrsf13c,
Tmem198, Rpl11, Ppie, Btg3, Nexmif, Drc8, Hps1, Nrp1, Cby1, Sec22c, Zfp846, Gm10722, Nsmaf, Wdr17, Slc6a18, Ndufb9, Fxn, Selenov, Acbd5, Mrpl14, Amd1, Atp8b3, Nt5c2, Mab21l4, Josd2,
Srxn1, Rprd2, Ddn, Tnr, Tfe3, Nkiras1, Tubb4b, Slc26a4, Sbspon, Jam2, Nrbp2, Kcnq2, Ablim3, Itih4, Fancc, Tmem217, Crybg3, Cux1, Rragc, Serpinb12, Pnpla2, Psmc6, Tnfrsf11b, Adgrv1, Slc38a3,
Bach1, Nr1d2, Morc2a, Plcd3, Mmadhc, Pex11g, Siglecg, Abat, Lypd6b, Vash2, Snx14, Abi3bp, Ubqln2, Aatk, Hif1a, Sdf4, Acsbg2, Dnhd1, Pcdhac1, Pknox1, Nudt16l1, Mdh2, Syt3, Serac1, Mff,
Syt2, Nrf1, Dis3l2, Kcnh6, Mark1, Tex261, Kcnab1, Ptk2b, Scin, CN725425, Gmfg, Il4ra, Uhrf1, Htra2, Trir, Snx1, Rnf144b, Stambpl1, Usp54, Cd209a, Nutf2, Tmem238l, Ccdc28a, Mus81, Bambi,
Ddx28, Wdr25, Cenps, Itgb8, Lrrc8a, 1700009N14Rik, Prr11, Zxdc, C2, Lipm, Ccne1, Hsp90b1, Isl1, Rhd, Gadd45b, Mettl24, Suclg1, Pde4a, Sh3bp1, Rapgefl1, Ints4, Stip1, Tgs1, Tut4, Abcd1,
Dclre1c, Slc36a2, Gas2l3, Gm28044, Cdhr1, Runx3, Usp21, Lrp12, Pde2a, Ankrd42, Macroh2a2, Pak4, Pkp3, Zfp13, Rnf224, Atp2b2, Gosr1, A930009A15Rik, Ormdl2, Mfap5, Shoc2, Smim35, Paqr6, Zfp367, Zfp738,
Gen1, Dcph1, Rbp1, Tbrg1, Atp8a1, Cyp39a1, Ipo9, Slurp2, Pfkfb1, Prrc2c, Gak, Zfp319, Tap2, Lrmda, Tbc1d22b, Cpne9, Ppm1h, Dennd1b, Psme1, Aldh1l2, Klhdc4, Hrh2, Ifna11, Adamts12, Nup88,
Zkscan2, Pofut4, Dcaf11, Prex2, Wfikkn2, Cadps2, Plcd4, Zmynd11, Ncapg, Rab2b, Ank3, Micu1, Eif4e3, Extl1, Spred3, Chst11, Msantd3, H13, Fhdc1, Pdcd6ip, Cwh43, L3mbtl3, Itch, Nelfa, Spire2,
Slc38a10, Klhdc3, Crtac1, Epm2aip1, Neil1, Ric8b, Neurl2, Gm20441, Ska2, Eva1a, Nkapd1, Plxnc1, Tbxas1, Tigd5, Sack1h, Usp31, Lce1l, Il1rn, Mcam, Hspa1l, Ccdc17, Caap1, Fam241b, Cdc42se1, Hadhb,
Med8, Lsm10, Plekhm2, Ehd1, Pou2f2, Clec4b1, Cibar1, Agl, Ptprr, Pgbd1, Fastkd3, Cldn13, Spata19, Errfi1, Rnf183, Creb3l4, Ube2v1, Gper1, Ass1, Ly6g5b, Mgat4a, Hormad2, Hmcn2, Tjp3, Mta3,
Sprr2k, Usp37, Ush2a, Arpc4, Trmt61a, Arl2bp, Abcb7, Clasrp, Kcnk3, Def6, Wfdc17, Comtd1, Dpy19l3, Wnt6, Clmn, Gne, Ebi3, Slc25a12, Spindoc, Bbs5, Cks1b, Fam90a1b, Rpap1, Agpat3, Neto1,
Ccdc158, Adamts5, Pno1, Myo3a, Rsf1, Tmc3, Hint1, Timm17a, Tmprss9, Pcgf5, Tbc1d25, Lyplal1, Zfp788, Tbc1d12, Lemd2, Cfap57, Mettl22, Hsf2, Tfdp2, Lpgat1, Zfp524, Rfk, Smim5, Vta1, Chmp6,
Larp6, Srrm4, Pla2g12a, Pabpn1l, Bmal2, Spice1, Lrrd1, Zdhhc25, Disp2, Slc39a2, Ring1, Lix1, Mmd, Clic5, Ciroz, Ccz1, Clec5a, Gm10384, Pak6, Trav12-3, Nmi, Tbc1d23, Cant1, Cdc42bpa, Casq2,
Thbs1, Rbbp9, Ywhae, 6030452D12Rik, Cyba, Nudt10, Sec16b, Acad11, L3mbtl4, Alkal1, Idua, Tmem247, Bcl2l11, Arid4b, Phactr1, Prorsd1, Arhgap44, Foxred2, Mospd2, Dpm1, 4933430I17Rik, Mthfsd, Ank1, Ppp2r5a, Syt4,
Trbj2-5, Ppara, Defa27, Coa7, Sohlh2, Ankrd2, Add1, Impa2, Bcl2l2, Gfap, Eaf2, Chpf2, Rdm1, Rnf217, Sh3tc2, Me3, Rpia, Ptpn2, Apba3, Tbc1d22a, Setd6, I0C0044D17Rik, Srsf1, Dip2b, Mapk11,
Tmem171, Retreg1, Clps, Recql5, Anxa11, Cyb561d1, Gdpd1, Dctn4, Prss30, Cfap52, Calr4, Mastl, Slc10a4, Dmrt2, Chmp1a, Rps16, Parp9, Inpp4b, Zfp212, Fggy, Zfp459, Gm11983, Acp1, Wdr13, Kif11,
Bhlhb9, Ttll4, Myo7a, Gfod2, Sertad1, Btg1, Ccdc152, Xpo4, P2rx3, Adam22, Pus3, Pkp4, Tram2, Mrpl41, Alg8, Ubqln1, Dusp12, Med30, Tbc1d1, Mcm10, Gmcl1, Mtnr1a, Cwc27, Zfp944, Ifit2,
Rala, Tlr9, Nup37, Cenpo, Nr6a1, Ndufb5, Eef1d, Tbc1d32, Ripor3, Tmem94, Mapk8ip3, Btbd7, Cryba2, Sgk1, Phactr4, Muc2, Foxl3, Fhl3, Mtmr9, Cdc23, Erlec1, G0s2, Tlr13, Hs1bp3, Proser3,
Golga2, Ift22, Hsd17b1, Pax1, Chn2, Atf7ip2, Chrd, 3110070M22Rik, Tbc1d31, Igf1, Or4c126, Unc5b, Map3k5, Zdhhc16, Trbv5, Prkg1, Mef2b, Nme8, P2ry12, Qrfpr, Src, Dpep3, Yae1d1, Lemd1, Tle4,
Hic2, Prkdc, Amz2, N4bp1, Prkx, Gm11042, Spaar, Etv3, Ppp1r35, Pilrb2, Cwc25, Sptbn1, Gm8369, Snrnp200, Nprl2, Parp8, Abca15, Smc4, Tmem167b, Rhoj, Slc25a10, Hoxa9, Col19a1, Gm973, Hsbp1,
Trp53tg5, Cep63, Ppp2r3d, Csgalnact1, Csnk1g2, Glrp1, Fip1l1, Grm2, Grm4, Osmr, Golga7, Snrpg, Maff, Cbx5, Chchd7, Cox14, E2f4, Eno4, Ttc6, Dock4, Inafm2, Zbed3, Ankrd34c, Selenow, Angptl4,
Airim, Suv39h1, Snapin, Gripap1, Emsy, Atosb, Agrp, Phgdh, Snx18, Dnajc4, Tfpi2, Dennd2c, Coro1b, Bhlhe23, Rab34, Cfap69, Arhgef1, Zfp663, Sec31b, Alppl2, Slc60a2c, Rab7b, Hmgn5, Lrwd1, Atp6v1g2,
Ilk, Slc2a6, Sstr3, Rbm27, Ap5z1, Leo1, Dkkl1, Gbp2, Zpr1, Mrto4, Aoc1, Cyp2d22, Fgf16, Hycc1, Washc4, Pacsin1, Sycp2l, Trim44, Cnp, Smpd4, Rgl1, Tigar, Tango6, Slc50a1, Fbh1,
Slc30a7, Zfp428, Zfp90, Rapgef6, Sh2d5, Pon2, Ttll5, Pisd, Rnf41, Kif1c, Gpt, Slc38a1, Nfrkb, Celf6, Hbegf, Tnk2, Ccdc134, Nfasc, Zcrb1, Fam240a, Zfp712, Otud7b, Slc60a2b, Eif5, Selenbp2,
Dcbld2, Ufd1, Arhgef11, Polr3k, Zscan25, Defb30, Avpr1b, Traj22, Vdr, Cdnf, Phospho1, Lin7a, Tmem65, Miip, Soat1, Wdr83os, Lmx1a, Polr2h, Sv2a, Inha, Abcc12, Gas6, Hpf1, Krt19, Nfya,
Ccdc40, Slc16a3, Stra6l, Psmc3, Twf2, Prmt5, Sh3rf2, Pik3ap1, Spag4, Pth2r, Fgr, Pde1b, Lypd1, Rnaseh1, Fbxo41, Trmt10a, Ap2m1, Lrrc4c, Zfp653, Ppp4r4, Wdr7, Phax, Nudt11, Ak3, Noc3l,
Lmnb2, Rragb, Tmem9, Heatr5b, Cops7a, Zfp940, Tekt3, Glyr1, Ubn1, Ptpdc1, Irx1, Clec12a, Cdc5l, Ferry3, Nccrp1, Slc17a2, Gm13090, Nek2, Srgn, Vat1l, Rhbdf1, Fam32a, As3mt, Poli, Cacna1s,
Mpc2, Rad51ap2, Dag1, Fabp7, Zfp648, Polr3c, Msrb3, Chst13, Crtc3, E2f7, Nostrin, Gabpa, Larp4b, Kcne3, Klhl36, Myo18a, Paip1, Tbc1d8, Fv1, Rnf128, Tmem40, Cecr2, Wasf2, Plgrkt, Ggnbp2
